Set: protein kinase activity (GO:0004672)
Species: Caenorhabditis elegans
Database: WormEnrichr library GO Molecular Function GeneRIF Predicted zscore
Set type: genes predicted for the term from their co-expression with genes already linked to it

Genes (200):
wdr-20 picc-1 hxk-1 npp-7 K12D12.5 F23D12.2 puf-11 ima-2 rnp-8 plk-1 C06A1.4 lem-3 rskn-1 wip-1 rnp-1 puf-5 cpg-1 F19B10.5 T11G6.5 slfl-5 usip-1 Y57A10A.31 acs-13 gon-14 cyld-1
F36D4.5 phac-1 marc-3 xpo-1 deps-1 gras-1 gld-4 gld-2 ced-3 srgp-1 tsct-2 ing-3 unc-71 wwp-1 meg-1 let-711 trcs-2 Y73B3A.1 acs-4 ZK524.4 tag-266 egg-6 C50B6.3 ZK616.5 hrde-1
lotr-1 cgh-1 wnk-1 orc-1 zif-1 ptr-2 Y76B12C.6 F56C9.10 gls-1 cbd-1 mbk-2 F48A11.4 apx-1 cdt-2 egl-27 sup-17 F13B12.6 neg-1 gsox-1 F55A12.5 efa-6 pdzd-8 W04A8.6 memi-3 wdr-5.3
ZK829.9 maco-1 F41H10.3 larp-5 mcm-2 T19B4.5 oma-2 ifet-1 sur-2 daf-18 brf-1 C50F2.2 M01B12.4 meg-2 K10C3.4 mex-5 npp-8 cdc-48.1 C27C12.3 tbc-20 hda-1 puf-7 prom-1 wago-4 samp-1
tpxl-1 puf-10 ntl-2.2 T13F2.6 ced-9 num-1 lin-36 pod-1 spn-4 rog-1 F59E12.9 F31F6.3 oops-1 hpo-40 szy-20 F31F6.2 puf-6 tlk-1 plin-1 glp-1 aka-1 spe-39 nhl-2 D2096.12 rict-1
par-3 C27D9.1 let-526 W06B4.1 sgo-1 ptc-1 K09E3.7 F45F2.10 sumv-1 egrh-3 era-1 C50E3.5 F31F6.1 pqn-59 mrp-4 gex-5 ani-1 rcor-1 fsn-1 mex-6 pis-1 C01F1.6 D1044.6 egg-3 gld-3
meg-3 hrpk-1 dog-1 set-14 hrpu-1 lin-54 meg-4 mex-1 sel-5 egg-1 car-1 zyg-11 W03C9.2 pqn-20 mes-1 tres-1 hmg-20 ulp-2 npp-9 pos-1 lag-1 Y48G1C.8 nos-3 gla-3 puf-3
lat-1 wee-1.3 Y67H2A.10 cye-1 cnk-1 F53C11.5 daz-1 cdc-25.1 cyk-4 xnd-1 mig-5 sqv-5 mip-2 usp-48 dcap-2 ntl-9 jmjd-2 F02E8.4 F55A11.7 tmem-39 mask-1 M106.2 kin-4 swsn-7 pup-2
